Organism: Homo sapiens
Source: DGIdb

Targets (5):
- CHRM2 (cholinergic receptor muscarinic 2): DTC
- CHRM3 (cholinergic receptor muscarinic 3): DTC
- CHRM5 (cholinergic receptor muscarinic 5): DTC
- CHRM1 (cholinergic receptor muscarinic 1): DTC
- CHRM4 (cholinergic receptor muscarinic 4): DTC

Compound: PIPERTRAMINE AMIDE
